Decreased mucosal sucrase-isomaltase activity
Homo sapiens, Human Phenotype Ontology gene annotations

Reduced activity of the linked disaccharidase, sucrase-isomaltase, which is a glycoprotein localized to the brush border membrane of small intestinal villi.

Identifier: HP:0033597
Parent terms: is a Abnormal circulating enzyme concentration or activity

Genes with this phenotype in their diseases (1):
- SI (sucrase-isomaltase): congenital sucrase-isomaltase deficiency (OMIM:222900)
